TGM7 (Homo sapiens): relations recorded in MSigDB transcription factor motif sets

TGM7 has its expression controlled by FOXM1; HMGA1; JUN; MEIS1; SPI1.